Organism: Homo sapiens
Source: Human Protein Atlas

Genes (194):
RPS6KB2, KRT4, ANKRD22, PDZD11, CLCA2, HSD17B10, PMVK, CD24, MPZL2, DDIT4, DSC2, RAPGEFL1, PTN, FAM219B, KRT6C, NLRX1, VPS25, DEGS2, ESRP2, TSPO, FOXE1, IMPA2, GPR15LG, TIMM8B, FAM25G,
PGLYRP4, S100A2, DSG4, KRTAP11-1, SMIM15, P2RY2, TOLLIP, CYP4F22, BCOR, UQCRHL, FASTK, CSTA, GJB2, RAET1G, MED8, RAB25, CAPN1, MRGPRX3, PLA2G4E, LRRC8E, RABGGTA, SERPINB3, BNIPL, FAM162A, RTL8A,
CRABP2, LY6D, SPRR1A, BICD2, IL20RB, CTNNBIP1, ADH7, CERS3, AQP3, RHCG, IGFL2, BLOC1S2, DBNDD1, PACSIN3, LGALS7, PYM1, EMC4, ORMDL2, EIF4EBP1, RAB22A, SSU72, PERP, TTLL12, DYNLL1, NAA20,
S100A11, DYNAP, TPI1, LCE1B, DSP, SFN, UBE2V2, NAGK, SACK1C, ZNF185, HSBP1, SULT2B1, KCNK7, CALML3, TENT5B, KRT75, S100A16, TMEM254, KRT36, S100A9, LAD1, SYTL1, RARG, TRAF7, SPPL3,
KRT6A, TBX6, TMEM134, ZNF706, TMEM9B, EFNA3, PDLIM4, PGLYRP3, TRIM29, PKP3, DBI, FOXN1, EML3, MRPS18A, STMP1, IGSF3, AHNAK2, AKR1B10, OTOP3, SLC25A43, COXFA4L2, PIAS3, CYP2C18, TXN, REEP4,
JUP, TMEM147, PLEKHN1, NUDT8, SRD5A1, IVL, SERPINB4, RHOV, S100A14, KRT16, CCDC120, KLK11, NHP2, KRT76, PTS, GSTP1, IPPK, SERPINB1, NKX2-8, MGST2, ANAPC7, FOSL1, RGS14, KRT6B, UCHL3,
GJB3, SLURP1, CINP, NRARP, EFS, KRT13, LYPD3, TMPRSS11A, SF3B6, KRT84, PKP1, MT4, GUK1, EPGN, BSPRY, S100A7A, GJB5, DUSP22, CLTB, NMU, CIAO2B, EPHX3, SLC39A2, ALDH3B2, TMEM184A,
TXNDC17, HSPB1, NHERF1, MAPK13, GLTP, NECTIN1, AP2S1, CSTB, ALDH9A1, GBP6, CBR3, ELOVL1, TMEM79, S100A8, FABP5, PLP2, MINK1, EBPL, PRDX1

Gene class: Single cell expression cluster 85: Squamous epithelial cells - Keratinization
